dysostosis multiplex, Ain-Naz type
Homo sapiens, GenCC gene-disease validity submissions

Identifier: MONDO:0859156

Genes (1):
- LYSET (lysosomal enzyme trafficking factor): limited (autosomal recessive, Labcorp Genetics (formerly Invitae)) PMID:33252156; moderate (autosomal recessive, PanelApp Australia) PMID:33252156; strong (autosomal recessive, G2P) PMID:33252156
